Structure: ccDR
Species: Caenorhabditis elegans
Database: WormBase anatomy annotations
Description: Postembryonic coelomocyte in hermaphrodite
Identifier: WBbt:0004563
Parent terms: is a coelomocyte; is a hermaphrodite-specific

Genes expressed here (4):
- fozi-1 (Formin-homology and zinc finger domains protein 1): WBPaper00028855
- let-381 (Forkhead box protein F): WBPaper00036106
- lin-12 (lin-12/Notch intracellular domain): WBPaper00002277
- pnc-1 (nicotinamidase): WBPaper00045161

Genes expressed here: enriched, WBPaper00061651 (165):
ttx-7, C29E4.10, F08B12.4, F35E12.10, sec-62, cpi-1, tap-1, lmp-1, asns-2, far-2, lgc-25, C41G11.1, rplp-1, ZC513.7, icl-1, decr-1.1, Y73F4A.1, T20F7.5, dab-1, unc-122, aldo-2, tag-273, eef-2, sec-61.A, F58A3.4,
E02H4.4, far-1, Y40A1A.6, ola-1, K02E7.11, rpl-23A.1, F56C4.4, gst-5, galt-1, F18C5.10, lbp-2, spe-48, C55A1.6, pab-1, T20F10.2, pdi-6, aakg-5, dylt-1, rpl-7A, rps-16, ZK686.3, aman-1, Y54F10BM.12, K07E3.4, ant-1.1,
nrfl-1, idpa-2, cubn-1, nbet-1, lgc-28, Y39B6A.5, iff-2, F47B8.8, F32B5.6, lgc-23, F38B2.3, C25H3.10, R05G6.10, aexr-2, T05E11.9, crt-1, F26B1.1, gst-24, pdi-2, ZC116.1, F35C12.3, ttr-18, hot-5, eef-1A.1, amn-1,
F28F5.4, cof-2, eef-1G, dap-1, chc-1, ND1, F41G4.8, cup-4, atp-1, gst-7, hex-1, C07G3.10, atf-4, Y69H2.3, nurf-1, erd-2.1, tmem-258, wrk-1, F58B4.6, rpl-27, dig-1, kbrl-1, pgph-3, F19B10.13, C55A6.7,
mfsd-12, C06A12.3, Y116A8C.3, lbp-1, F18A11.3, srw-12, R06C1.4, F32E10.8, ZK593.3, F32D8.14, K08D8.6, sym-2, spcs-1, rab-5, ZK856.5, T04B8.5, Y41E3.8, ccg-1, ndk-1, rpl-17, clec-178, unc-83, syx-6, E01G4.3, mig-6,
tct-1, rpl-12, Y51H7BR.4, pck-2, mps-2, hmg-1.2, ceh-34, cogc-6, ttr-1, pyk-2, W05H9.3, spp-15, cope-1, M106.8, ZK380.6, spcs-3, cyp-33C8, T19C3.5, ZK84.2, F19C6.4, W05B10.6, spi-4, H01M10.1, Y61A9LA.7, F07H5.3,
inos-1, enpl-1, F01G12.18, C18A11.1, eef-1B.1, wdr-37, F16B12.1, lgc-26, cpi-2, K07F5.15, lgc-24, pals-34, clec-145, B0393.9, C14E2.12
